Organism: Caenorhabditis elegans
Source: Alliance of Genome Resources disease annotations
Evidence codes: IEA electronic annotation

Associated genes (1):
- hmp-1 (Alpha-catenin-like protein hmp-1;Vinculin): implicated via orthology, IEA based on CTNNA1 (Hsa), Ctnna1 (Mmu)

Disease: patterned macular dystrophy 2
A patterned macular dystrophy characterized by bilateral accumulation of pigmented or yellowish material at the level of the retinal pigment epithelium in lesions that resemble the wings of a butterfly that has material basis in heterozygous mutation in the CTNNA1 gene on chromosome 5q31.
Identifier: DOID:0060864
Synonyms: butterfly-shaped pigmentary macular dystrophy 2; butterfly-shaped pigmentary maculary dystrophy 2; MDPT2
Parent terms: is a patterned macular dystrophy
